DG(20:1n9/0:0/22:1n9)
Homo sapiens, Harmonizome dataset HMDB Metabolites of Enzymes

Link: http://www.hmdb.ca/metabolites/HMDB56218
Set type: metabolite
Association: protein-metabolite associations by manual literature curation
Measurement: association by literature curation

Genes (108):
PNLIPRP3, PRKD2, MYO9B, PLCD3, PLCH2, VAV2, LIPG, UNC13B, PITPNM1, CEL, TRPC7, PLCG2, SLC27A1, DAGLB, PLPP1, PRKCG, PRKCA, DGKE, DGKA, PLCE1, AGK, TRPC6, PRKD3, CHPT1, PLCZ1,
TRPC3, PRKCQ, STAC3, ARHGAP45, DGAT1, LPL, DAGLA, MOGAT2, PLCG1, TNS2, PGS1, DGAT2, PNPLA4, DGKB, RASGRP2, PNLIPRP1, DGKK, PRKCE, PNPLA3, PLCH1, GMIP, RAPGEF2, CDC42BPG, SGMS2, RASGRP1,
KSR1, PNPLA2, DGKH, PLCB4, PLCD4, ARHGAP29, ARHGEF2, PLCD1, PLPP2, ARHGEF28, PRKCB, GAL3ST1, CDC42BPA, DGKQ, ARAF, ROCK1, PNLIPRP2, DGAT2L6, PLEKHM3, PRKCI, AWAT2, PNLIP, AWAT1, BRAF, DGKG,
PRKCD, DEF8, RASSF1, MOGAT3, DGKD, LIPF, PLPP3, PLCB1, PLEKHM1, PRKCZ, VAV3, LIPC, LIPE, PCYT1A, CDIPT, CIT, DGKI, RAF1, PRKD1, KSR2, MOGAT1, SGMS1, UNC13A, AKAP13, ROCK2,
CDS1, PLCB2, UNC13C, PRKCH, PLCB3, CDS2, CDC42BPB, RASGRP4
